Organism: Saccharomyces cerevisiae
Source: YeastEnrichr library GO Biological Process 2018
Set type: genes annotated to a Gene Ontology biological process

Genes (15):
ECM31, PAN5, SPE4, FOL2, GSH2, MTD1, FOL3, SPE2, GSH1, SPE1, SPE3, CHO1, PAN6, FMS1, FAU1

Gene list: cellular modified amino acid biosynthetic process (GO:0042398)
